# (R)-2-hydroxyglutarate dehydrogenase activity

Organism: Arabidopsis thaliana
Source: Gene Ontology annotations
Aspect: molecular function
Evidence codes: IDA direct assay; IEA electronic annotation

Catalysis of the reaction: (R)-2-hydroxyglutarate + acceptor = 2-oxoglutarate + reduced acceptor.

Genes annotated directly (1):
- D2HGDH (FAD-linked oxidases family protein): enables, IDA PMID:19586914; IEA

Identifier: GO:0051990
Synonyms: D-2-hydroxyglutarate dehydrogenase activity
Parent terms: is a oxidoreductase activity, acting on CH-OH group of donors
